Gene list: SOX13
Species: Homo sapiens
Database: Harmonizome dataset Pathway Commons Protein-Protein Interactions
Description: SRY (sex determining region Y)-box 13. This gene encodes a member of the SOX (SRY-related HMG-box) family of transcription factors involved in the regulation of embryonic development and in the determination of cell fate. The encoded protein may act as a transcriptional regulator after forming a protein complex with other proteins. It has also been determined to be a type-1 diabetes autoantigen, also known as islet cell antibody 12. [provided by RefSeq, Jul 2008] (NCBI Entrez Gene Database, 9580)
Link: http://www.ncbi.nlm.nih.gov/gene/9580
Set type: interacting protein
Association: protein-protein associations from low-throughput or high-throughput protein-protein interaction data
Measurement: association by data aggregation

Genes (3):
- CTBP2 (C-terminal binding protein 2)
- SMAD7 (SMAD family member 7)
- YTHDC1 (YTH N6-methyladenosine RNA binding protein C1)
